Organism: Homo sapiens
Source: miEAA, GO Annotations indirect mature

microRNAs (26):
hsa-miR-3185, hsa-let-7d-5p, hsa-let-7b-5p, hsa-miR-499a-3p, hsa-miR-4650-3p, hsa-miR-1301-3p, hsa-let-7g-5p, hsa-miR-6831-5p, hsa-miR-6847-5p, hsa-let-7i-5p, hsa-miR-615-3p, hsa-miR-17-5p, hsa-let-7e-5p, hsa-miR-98-5p, hsa-miR-16-5p, hsa-miR-5197-3p, hsa-miR-4500, hsa-let-7c-5p, hsa-miR-193b-3p, hsa-let-7a-5p, hsa-miR-499b-3p, hsa-miR-4458, hsa-let-7f-5p, hsa-miR-4670-3p, hsa-miR-3927-3p,
hsa-miR-4257

microRNA set: aspartate N-acetyltransferase activity (GO:0017188)
